Set: PTPN12
Species: Homo sapiens
Database: Harmonizome dataset DEPOD Substrates of Phosphatases
Description: protein tyrosine phosphatase, non-receptor type 12. The protein encoded by this gene is a member of the protein tyrosine phosphatase (PTP) family. PTPs are signaling molecules that regulate a variety of cellular processes including cell growth, differentiation, mitotic cycle, and oncogenic transformation. This PTP contains a C-terminal PEST motif, which serves as a protein-protein interaction domain, and may regulate protein intracellular half-life. This PTP was found to bind and dephosphorylate the product of the oncogene c-ABL and thus may play a role in oncogenesis. This PTP was also shown to interact with, and dephosphorylate, various products related to cytoskeletal structure and cell adhesion, such as p130 (Cas), CAKbeta/PTK2B, PSTPIP1, and paxillin. This suggests it has a regulatory role in controlling cell shape and mobility. Alternative splicing results in multiple transcript variants encoding distinct isoforms. [provided by RefSeq, Oct 2008] (NCBI Entrez Gene Database, 5782)
Link: http://www.koehn.embl.de/depod/showp.php?gene=PTPN12
Set type: phosphatase
Association: substrate-phosphatase associations from curation of literature and protein informatics databases
Measurement: association by data aggregation

Genes (7):
ABL1, BCAR1, PSTPIP1, PTK2, PTK2B, SRC, WAS
